# amyloid-beta metabolic process (GO:0050435)

Organism: Drosophila melanogaster
Source: FlyEnrichr library GO Biological Process GeneRIF Predicted zscore
Set type: genes predicted for the term from their co-expression with genes already linked to it

Genes (72):
wkd, Cadps, Pdh, wrapper, List, mxt, Hs3st-A, Ggamma1, Cow, Ace, CASK, Rab3, ninaE, Arr2, Amph, Schip1, Irk2, Synj, nwk, Nlg2, Vha100-1, CaMKII, Aplip1, repo, bdl,
Syt4, anchor, ninaB, Lpin, Appl, ltl, alphaSnap, Actbeta, crc, Pde6, t, Oamb, Syt1, PKD, vri, nSyb, shi, gzl, Dif, nec, futsch, Nep1, Sik2, stmA, Oda,
comt, Shal, e, Treh, Cds, beta-Spec, unc-104, Ncc69, slgA, CRMP, Rop, Syn, Dap160, tau, wit, bchs, Nrx-1, fwe, cry, Pcyt2, ninaC, Csas
